PMC3701867 F1
Homo sapiens, Enrichr library PFOCR Pathways 2023

Study: PMC3701867
Set type: genes read from a pathway figure of a published paper
Resource: https://pfocr.wikipathways.org/

Genes (20):
MTOR, TLE3, TRIM5, STAT1, IL6, OAS1A, IRF3, TRIM12C, OAS1G, TRAF6, TLR4, OAS1, CD40, SOCS1, OAS2, SOCS3, STAT3, SAMHD1, TRIM8, MAL
